PMC7584866-12041 2020 1233 MOESM1 ESM.xlsx-Supplementary Table 1-Down-regulated Genes
Homo sapiens, Enrichr library Rummagene signatures

Study: PMC7584866
Set type: gene sets mined from supplementary tables of open-access papers
Resource: https://rummagene.com/

Labelled down (13):
UPK3B, TPM2, MT-ND6, ITM2A, MAGEE1, ZNF830, BCL11B, SPON1, CMTM2, IL7R, NOG, CORO6, CCR9
